Organism: Rattus norvegicus
Source: TISSUES (Jensen lab), experiments channel; confidence from 1 to 5 (part 3 of 4)
Aspect: BrendaTissueOBO

Genes annotated directly: confidence 2, BodyMap, continued:
Itm2c, Orc3, Kif2a, Riok3, Prxl2b, Ccny, Snx6, Smpd2, Ist1, Vopp1, Ibtk, Wdr83os, Ugp2, Snx1, Akt3, Ube3c, Cdip1, Rfc3, Gfus, Yeats4, Gtf2e2, Tmem147, Tp53i11, Mylip, Psmf1,
Vapa, Slc35b4, Ptmal5, Naa50, Gins4, Hpse, Gimap5, Flii, Adprm, Zbed4, Stxbp3, Hspa14, Birc6, Edc4, Peli1, Slc7a6os, Ccdc82, Grcc10, Limd1, Cybb, Mrps24, Vps26c, Gbp5, Zfp18, Poldip3,
Dgat2, Tmx2, Skap2, Uhrf2, Polr2a, Eif4g3, Rab18, Letmd1, S100a16, Ncoa1, Nt5c, F1LNG6_RAT, Acyp1, Ago2, Ppp1r14b, Cog3, Ptpn22, Brwd3, Acbd6, Glipr1, Kif2c, Ccr7, Rgs5, Nmd3, Atxn2l,
Tfam, Dennd1c, Trim34, Mfsd1, Scyl1, Oaf, Ip6k2, Lsm4, Rad23b, Smu1, Slfn9, Eif2s2, Ankrd11, Atp5mk-ps2, Dynlt5, Selenok, Tma7, Anp32e, Evi2a, Tnnt3, Acp1, Ptpn18, Mrs2, Cntrl, Ankrd40,
Rab3gap2, Kpna3, Arhgap12, Rarres1, Gpbp1, Osbpl11, Rrn3, Cdk12, Rps24l7, Abcg1, Zbtb11, Timm13, Lrrc2, Ube3a, Q7TQ77_RAT, Uba3, Kpna4, Socs3, Bcl11b, Zfp263, Ghitm, Fnip1, Fastkd2, Mad1l1, Trip12,
Ptcd3, Rad50, Ttc14, Magoh, Atp9b, Tcf20, Rbm6, Pgam5, Dnttip2, Snrk, Zfp444, Senp7, Dnajc2, Elf1, Imp4, Osbpl9, M0R4X3_RAT, Fndc3a, Ikzf3, Rbm17, Mvb12a, Nub1, Ppp4r3a, Slpi, Clic2,
Cd28, Zbtb6, Slc38a10, Phf21a, Cdv3l1, Banp, Rfc2, Aamp, Pin4, Pdk1, Ssh2, Ehd3, Tm9sf2, Dcaf13, Umps, Pnpt1, Ubr2, Clk2, Ccdc9, Cog4, Copg2, C10h5orf15, Ep300, Rad51, Nedd9,
Mad2l1, Lman2, Mrpl51, Nr2c2, Trub2, Shmt1, Ppp4r3b, Ltv1, Suco, Carnmt1, Cdk6, Arih1, Hars1, Cisd1, Dtnb, Ice1, Stambpl1, Ppp2r2d, Phf8, Mrps26, Rps10, Cdk2ap2, Nup133, Ythdf1, Gcdh,
Pqbp1, Dhx15, Asb8, Adprs, Akirin1, Mff, Atad2, Usp7, Nisch, Sdr9c7, Slc12a6, Tgfbi, Mrps18a, Cotl1, Tmem176a, Cdca3, Rasgrp2, Lpcat3, Lrrc42, Ltap1, Tbl1x, Dctn3, Srp9, Rnf19a, Bap1,
Dclre1c, Tmem154, Riox2, Nfe2l1, Tssc4, Morc3, Styx, Sh3bgrl, Traf3ip3, Gpnmb, Stau1, Tox, Akap8l, Tpp1, Ppan, Traf2, Thoc3, Ranbp1, Gadd45gip1, G2e3, Mapk8, Mphosph10, Tyrobp, C1h16orf54, Nup205,
Ca3, Cdv3, Fh, Mcmbp, Prpf40a, Smcr8, Usp21, Rpl31l4, Atl3, Kif20b, Cdc37l1, Mysm1, Lactb2, Nudt5, Taok2, Tlr2, Cep55, Ms4a6bl1, Steep1, Fam117a, Aspm, Elp3, St3gal1, Cdkn3, Lamtor2,
Cnot4, Tmem167a, Rbm25l1, Upf1, Rffl, Gpsm3, Cops4, Polr2j, Ctr9, Kif22, Xpo1, Ash1l, Ptbp2, Rlf, Abcc5, Mtf2, Trim5, Smarca4, Cdc27, Oxsr1, Dera, Dpy30, Nans, Etv3, Atg3,
LOC102547287, Ptges3, Crk, Snrpg, Lsm7, Gatd3a, Commd10, Fip1l1, Ergic2, Exoc1, Arpp19, Eya3, Memo1, Ube2f, Traf4, Tax1bp3, Atic, Rab21, Rpf1, Birc3, Vps28, Retreg3, Rnpc3, AY172581.15, Msl1,
Tsn, Pnp, Hectd1, Akr1c8, Tmc8, Ap3b1, Lrrfip1, Msl2, Epn1, Adnp, Dido1, Wdtc1, Med8, Mrpl22, Asf1a, Kdm1a, Zfp384, Rn50_14_0846.1, Mrps18c, Nubp1, Ripor2, Plbd1, Cep350, Hist3h2ba, Arhgap11a,
Pfdn5, Slc39a7, Gramd1a, Sf1, Etnk1, Washc5, Rpl35a, Txlna, Bach1, Usp11, M0R595_RAT, Akt2, Pigx, Itgal, LOC498759, Snrpa1, Tnrc6a, Phpt1, Elp1, Golga7, D3ZC54_RAT, Numa1, Wdr48, Zdhhc6, Kdm1b,
Hsbp1, Snrnp200, Mfn1, Tpr, Rad17, Syap1, Puf60, Etf1, Emp3, Arln, Ncf1, Tk1, Ufm1, Stk10, Plcl2, Mif4gd, Il16, Cdkn2c, Bub1, Kif13b, Ktn1, Atp6v0d1, Lcmt1, Smim7, Sdhb,
Med20, Gpatch2l, Gtf2i, Daam1, Fli1, Lonp2, Uqcrb, Hpf1, Psmd3, Smad5, Srebf2, Rpl24l1, Mdn1, Vps72

Genes annotated directly: confidence 0, BodyMap (2403):
1700001E04Rikl, 1700001K19Rikl, 1700092M07Rik, 1700109H08Rikl, 1810009J06Rikl, A0A096MJJ0_RAT, A0A096MKG0_RAT, A0A096P6M4_RAT, A0A0G2K8M4_RAT, A0A0G2KB28_RAT, A0A0H2UHT7_RAT, A630001G21Rikl, Aatk, Abca5, Abcb11, Abcb4, Abcc10, Abcc2, Abcc3, Abhd14a, Abhd15, Abhd3, Ablim2, Ablim3, Abo,
Abtb3, Acan, Ace, Acer2, Ackr2, Ackr5, Acod1, Acot4, Acot8, Acp4, Acsm4, Actg2, Actl10, Actl7a, Actmap, Actrt3, Acvr1, Acy3, Acyp2, Adam11, Adam1b, Adam23, Adam3, Adam30, Adam33,
Adam6, Adamts1, Adamts12, Adamts15, Adamts3, Adamts6, Adamts8, Adamtsl3, Adamtsl5, Adcy5, Adcy9, Adgra2, Adgra3, Adgrd1, Adgre4, Adgrg2, Adgrg3, Adh1c, Adm, Adm2, Adora1, Adora2b, Adra1a, Adra1d, Adrb2,
Adtrp, Afap1l1, Agr2, Agrp, Aifm3, Aire, Ak4, Ak5, Akap19, Akap5, Akap6, Akr1b15, Akr1b7, Akr1c12, Akr1c19, Akr1c3, Aldh1l1, Aldh3b1, Aldh8a1, Alkal2, Alkbh2, Alkbh6, Alox12e, Alpk1, Als2cl,
Amdhd1, Amhr2, Amigo2, Amot, Amtn, Amz1, Angel1, Angptl3, Ank2, Ankrd13b, Ankrd22, Ankrd23, Ankrd55, Ankrd61, Anks6, Anlnl1, Ano3, Ano9, Anpep, Antxr1, Aox4, Apba1, Apcdd1, Aph1b, Aplnr,
Aplp1, Apoa1, Apoa2, Apobr, Apoh, Apol9a, Aqp11, Ar, Arg1, Arhgap22, Arhgap23, Arhgap28, Arhgap32, Arhgap33, Arhgap42, Arhgap44, Arhgap6, Arhgap8, Arhgef10l, Arhgef15, Arhgef16, Arhgef26, Arhgef28, Arhgef37, Arhgef5,
Arl14epl, Arl4d, Armc2, Armcx2, Armcx4, Armcx6, Armh4, Arsg, Asap3, Asb14, Asb5, Ascl1, Asgr2, Aspn, Asrgl1, Atp1a4, Atp1b4, Atp6v1b1, Atp6v1c2, Atp6v1e2, Atp8a2, Atp8b1, B3gat2, B3gnt7, B3gnt8,
B4galt4, B4galt6, B4gat1, Bace2, Bag2, Bag3, Baiap2l2, Bambi, Batf2, Bbof1, Bbs1, Bbs7, Bcl11a, Bcl2l15, Bcl3, Bcl9, Bco2, Bcorl1, Bend3, Bex2, Bglap, Bhlha15, Bhlhe22, Bhmt, Bicc1,
Bicdl2, Bicra, Bltp3a, Bmp10, Bmp4, Bmpr1b, Bnc1, Bnc2, Bnipl, Bphl, Bpifc, Brme1, Brms1l, Btnl9, C10h16orf90, C10h17orf100, C10h17orf107, C12h12orf76, C13h1orf105, C13h2orf76, C19h16orf46, C19h19orf67, C1h11orf24, C1h19orf47, C1qtnf12,
C1qtnf2, C1qtnf5, C1qtnf6, C1qtnf7, C1qtnf9, C1rl, C20h10orf105, C20h21orf58, C20h6orf136, C3h20orf144, C4h12orf71, C5ar1, C5ar2, C5h1orf216, C5h9orf43, C6, C8h3orf62, C9h2orf72, Ca11, Ca12, Ca13, Ca5a, Ca5b, Ca8, Ca9,
Cachd1, Cacna1h, Cacna2d2, Cacng3, Cadps2, Cage1, Calhm4, Calhm5, Calr3, Calr4, Camk2a, Camsap3, Cand2, Card10, Card14, Carns1, Caskin2, Casp14, Casq2, Casr, Cass4, Catsper2, Catsperd, Cbarp, Cbln1,
Cbr1l2, Cbs, Ccdc106, Ccdc112, Ccdc125, Ccdc138, Ccdc149, Ccdc157, Ccdc159, Ccdc172, Ccdc175, Ccdc30, Ccdc38, Ccdc73, Ccdc85a, Ccdc9b, Ccl1, Ccl12, Ccl9, Ccn1, Ccn2, Ccr10, Ccr3, Ccrl2, Cct6b,
Cd177l2, Cd200r1l, Cd276, Cd300c2, Cd300c2l1, Cd300e, Cd300lf, Cd70, Cdc42ep1, Cdc42ep2, Cdc42ep5, Cdc50b, Cdcp1, Cdh11, Cdh13, Cdh19, Cdh23, Cdh3, Cdk14, Cdkl1, Cdkl2, Cdkl5, Cdnf, Cdr2l, Ceacam1,
Cebpd, Cecr2, Cel, Cela1, Cela2a, Celf3, Celsr2, Cep126, Cep170b, Cep295nl, Cercam, Cerkl, Ces1a, Ces2b, Ces2h, Cetn4, Cfap100, Cfap126, Cfap300, Cfap53, Cfap70, Cfb, Cgas, Ch25h, Chad,
Chchd4l1, Chd5, Chn1, Chp2, Chrdl1, Chrna1, Chrna2, Chrna5, Chrne, Chst1, Chst12, Chst13, Chst14, Chst3, Chst4, Chst7, Ciart, Cilp, Cimap1a, Ckap4, Clca2, Clca4, Clcf1, Clcn1, Clcn4,
Clcnkb, Cldn11, Cldn20, Cldn4, Clec14a, Clec2d, Clec4a2, Clec5a, Clic5, Clmn, Clnk, Cltrn, Clxn, Cmklr1, Cmtm8, Cmya5, Cndp1, Cnih2, Cnnm2, Cobll1, Coch, Col11a2, Col16a1, Col19a1, Col20a1,
Col22a1, Col27a1, Col4a4, Col6a6, Col7a1, Col8a2, Colq, Coro2a, Coro6, Cox6b2, Cox7a1, Cpa2, Cpb1, Cpeb1, Cpeb2, Cpeb3, Cplane1, Cplx2, Cplx3, Cpm, Cpne7, Cpne8, Cpped1, Crabp1, Cracd,
Creb3l4, Crim1, Crmp1, Crocc, Crtam, Cryaa, Cryz, Csf2, Csf3r, Cspg4, Cspg4b, Csrp3, Csta3, Ctdspl, Ctf1, Ctif, Ctnnbip1, Ctnnd2, Ctrb1, Ctrc, Ctrl, Ctsg, Cul9, Cux2, Cwc22-ps1,
Cx3cr1, Cxadr, Cxcl11, Cxcl17, Cxcl6, Cxcr2, Cyb561, Cyb5d2, Cyb5r2, Cyp11a1, Cyp11b2, Cyp21a1, Cyp26a1, Cyp2ab1, Cyp2c12, Cyp2c7, Cyp2j10, Cyp2j4, Cyp2s1, Cyp2t1, Cyp4f39, Cysltr1, Cyyr1, D3Z8F4_RAT, D3Z942_RAT,
D3ZA49_RAT, D3ZB50_RAT, D3ZC69_RAT, D3ZCH5_RAT, D3ZE97_RAT, D3ZG03_RAT, D3ZI75_RAT, D3ZIM9_RAT, D3ZJH5_RAT, D3ZKG6_RAT, D3ZKL6_RAT, D3ZL40_RAT, D3ZLG3_RAT, D3ZLH3_RAT, D3ZLH9_RAT, D3ZMU9_RAT, D3ZN87_RAT, D3ZNM1_RAT, D3ZPN7_RAT, D3ZQ91_RAT, D3ZQ96_RAT, D3ZQW0_RAT, D3ZS61_RAT, D3ZSH6_RAT, D3ZSR8_RAT,
D3ZU04_RAT, D3ZU99_RAT, D3ZUD1_RAT, D3ZUD7_RAT, D3ZUF0_RAT, D3ZV10_RAT, D3ZV53_RAT, D3ZVH2_RAT, D3ZVW6_RAT, D3ZW28_RAT, D3ZWL0_RAT, D3ZXG4_RAT, D3ZXI2_RAT, D4A0J6_RAT, D4A201_RAT, D4A290_RAT, D4A3A5_RAT, D4A4D6_RAT, D4A4G7_RAT, D4A647_RAT, D4A7B4_RAT, D4A870_RAT, D4A8N3_RAT, D4A8X2_RAT, D4A9T8_RAT,
D4AAJ3_RAT, D4AAL7_RAT, D4ABQ2_RAT, D4ACR1_RAT, D4ADN7_RAT, D4AEA8_RAT, D4AEJ1_RAT, Dbil5, Dcdc2b, Dchs1, Dclk2, Ddo, Ddx25, Defa3, Defb52, Dennd2a, Dennd2c, Depdc7, Dgcr6, Dglucy, Dhtkd1, Dhx34, Dio2, Dipk2b, Disc1,
Dkk2, Dkk3, Dlc1, Dlg5, Dlgap3, Dmac2l, Dmbt1, Dmd, Dmtn, Dmxl2, Dnah11, Dnah17, Dnajb3, Dnajb7, Dnajc28, Dnase1l2, Dnd1, Dnm3, Dnmbp, Dnmt3l, Dock4, Dock6, Dok4, Dok6, Dorip1,
Dpp10, Dpysl3, Drc12, Drc3, Drc4, Drc5, Drc9, Dsel, Dsg2, Dsg3, Dtx1, Dus4l, Dusp11, Dusp14, Dusp23, Dync2i1, Dynlrb2, Dynlt2, Dyrk3, Dysf, Dzank1, Dzip1, Dzip1l, E9PTV9_RAT, Eaf2,
Ears2, Ebf3, Ece2, Echdc2, Ecm1, Ecm2, Ecscr, Edaradd, Ednra, Eef2kmt, Efcab9, Efcc1, Efhd1, Efna2, Efna4, Efnb1, Efnb3, Egr3, Ehf, Eid2, Eif5a2, Elac1, Elane, Elfn2, Elovl4,
Elovl7, Emilin2, Eml1, Eml5, Emp2, Enam, Endog, Enkd1, Enox2, Enpp1, Enpp3, ENSRNOP00000048585, ENSRNOP00000056277, ENSRNOP00000058750, Enthd1, Epb41l3, Epha1, Epha2, Epha4, Ephx4, Epm2a, Epop, Epor, Eps8, Eps8l2,
Epx, Eqtn, Erbb2, Ercc4, Erfe, Erg, Erich5, Esr1, Esrp1, Esrrg, Esyt3, Etnk2, Etv5, Eva1c, Evc, Evi5l, Ewsr1, Exd1, Exoc3l1, Exosc8, Exph5, Extl1, Extl2, Eya4, F13a1,
F1LPW6_RAT, F1LQ15_RAT, F1LR97_RAT, F1LSY9_RAT, F1LTG5_RAT, F1LU03_RAT, F1LUD1_RAT, F1LUE9_RAT, F1LUI2_RAT, F1LUU5_RAT, F1LWD0_RAT, F1LWH4_RAT, F1LWP8_RAT, F1LWX2_RAT, F1LXL1_RAT, F1LXM2_RAT, F1LY43_RAT, F1LYJ1_RAT, F1LYM5_RAT, F1LZC5_RAT, F1LZG0_RAT, F1M024_RAT, F1M053_RAT, F1M0K6_RAT, F1M0S7_RAT,
F1M0T2_RAT, F1M172_RAT, F1M195_RAT, F1M1J6_RAT, F1M1L3_RAT, F1M1M2_RAT, F1M1P0_RAT, F1M265_RAT, F1M2Q3_RAT, F1M3X3_RAT, F1M4C7_RAT, F1M4G6_RAT, F1M4R1_RAT, F1M5B1_RAT, F1M6C2_RAT, F1M6L8_RAT, F1M706_RAT, F1M711_RAT, F1M7A9_RAT, F1M7F2_RAT, F1M7H3_RAT, F1M7L9_RAT, F1M861_RAT, F1M8Z3_RAT, F2rl1,
F2rl2, F7ETL6_RAT, Fabp1, Fam107a, Fam110b, Fam110d, Fam114a1, Fam13c, Fam149a, Fam151b, Fam161b, Fam167b, Fam169a, Fam171a1, Fam171b, Fam181b, Fam184a, Fam194c, Fam20a, Fam20c, Fam219a, Fam221a, Fam228b, Fam229a, Fam229b,
Fam234b, Fam24a, Fam43a, Fam81b, Fam89a, Fancf, Fank1, Fap, Far2, Farp1, Faslg, Fat3, Fat4, Fblim1, Fbln2, Fbln5, Fbp1, Fbxl15, Fbxl18, Fbxl8, Fbxo15, Fbxo2, Fbxo24, Fbxo39, Fbxo4,
Fbxo44, Fbxo47, Fbxo48, Fcamr, Fcgbp, Fcrl1, Fer1l5, Fetub, Fezf2, Ffar2, Ffar4, Fgd5, Fgf1, Fgf12, Fgf22, Fgf7, Fgfr3, Fgfrl1, Fhdc1, Fhip1a, Fhl3, Fhod3, Filip1, Flacc1, Flrt1,
Flrt2, Flrt3, Flt4, Flvcr2, Fmn1, Fmo2, Fmo3, Fmo4, Fmo5, Fndc1, Fndc3c1, Fndc5, Fndc7, Folr1, Fosl1, Foxb1, Foxc1, Foxn1, Foxp3, Foxred2, Foxs1, Frem1, Frem2, Frey1, Frk,
Frs3, Frzb, Fscn2, Fscn3, Fsd1, Fst, Fstl3, Fut7, Fxyd4, Fxyd6, Fxyd7, Fzd1, Fzd2, Fzd3, Fzd6, Gabrr2, Gabrr3, Gal, Gal3st4, Galnt15, Galnt16, Galnt5, Gapdhs, Gapt, Garem2,
Garin5a, Gas2l1, Gask1a, Gata6, Gbp1, Gcnt2, Gdf1, Gdpd5, Gem, Ggn, Ggt7, Ghdc, Gipc2, Gja4, Gjc1, Gli1, Gli3, Glis2, Glis3, Glra4, Glt6d1, Glt8d2, Gml, Gna14, Gnal,
Gnb1l, Gnb3, Gng3, Gng5-ps3, Gp1ba, Gpat2, Gpat3, Gpc4, Gpc6, Gper1, Gpha2, Gpm6a, Gpr12, Gpr137, Gpr15, Gpr151, Gpr152, Gpr155, Gpr157, Gpr31, Gpr55, Gpr82, Gpr83, Gpr87, Gpr88,
Gprc5b, Gprc5c, Gpx7, Grb10, Greb1l, Grhl2, Grin3b, Grm2, Gsdme, Gspt1, Gsta3l1, Gstp3, Gstt1, Gstt3, Gtf2ird1, Gtpbp3, Gucy1a2, Gulp1, Gxylt2, Gzma, Gzmk, Haao, Haghl, Hao2, Has2,
Haus1, Havcr1, Havcr2, Hbq1b, Hcar1, Hcar2, Hcn3, Hdac11, Hdac6, Hdac9, Hdc, Hdhd3, Heatr4, Heatr9, Hecw1, Hecw2, Hepacam2, Hes5, Hfm1, Hhat, Hhex, Hid1, Higd1b, Higd1c, Hip1,
Hira, Hjv, Hlf, Hlx, Homez, Hook2, Hormad2, Hoxa5, Hoxb2, Hoxc6, Hoxd8, Hpdl, Hpx, Hr, Hrh1, Hrob, Hs3st3b1, Hs3st6, Hsd11b2, Hsd17b1, Hsd17b6, Hsd17b7, Hsd3b3, Hspa1a, Hspa2,
Hspb2, Hspb7, Hspb9, Htr1f, Htr5b, Hunk, Hyi, Ica1l, Id4, Idi2-ps1, Ido1, Ier5l, Ifgga4l, Ifit1, Ifitm6, Ifng, Ifnk, Ifnlr1, Ift22, Ift56, Ift57, Igdcc4, Igf2bp2, Igflr1, Igsf3,
Igsf9, Ikzf4, Il13ra2, Il15ra, Il17d, Il17rc, Il17re, Il1rapl1, Il1rl1, Il1rl2, Il20ra, Il20rb, Il23a, Il24, Il27, Il34, Ildr1, Impg2, Inca1, Inhca, Ino80b, Insl3, Insyn1, Insyn2a, Ints1,
Intu, Invs, Iqce, Iqub, Irag1, Irak1bp1, Irs3, Islr, Itga2b, Itih3, Itih4, Itsn1, Jcad, Jph1, Jph2, Kank4, Kash5, Kazn, Kcnab3, Kcne2, Kcne4, Kcng3, Kcng4, Kcnip3, Kcnj10,
Kcnj2, Kcnj5, Kcnk1, Kcnk13, Kcnk18, Kcnq5, Kctd11, Kctd12b, Kctd15, Kctd17, Kctd21, Kctd7, Kel, Kiaa0825, Kiaa1107, Kiaa1755, Kics2, Kif21a, Kif5c, Kirrel1, Klb, Klf12, Klf15, Klf16, Klhdc1,
Klhdc8b, Klhdc9, Klhl23, Klhl26, Klhl29, Klhl3, Klhl41, Kmt5c, Kndc1, Kng1, Knl1, Krt13, Krt20, Krt23, Krt42, Krt71, Krt75, Krt80, Krtcap3, L2hgdh, L3hypdh, Lair1, Lama2, Lamp3, Large2,
Larp6, Layn, Lbhd2, Lbp, Lca5, Lcat, Lclat1, Ldb2, Leap2, Lekr1, Lgals12, Lgals4, Lgals7, Lgi4, Lhfpl2, Lilrb4, Limch1, Lims2, Lins1, Lipg, Lipt2, LOC100359916, LOC100360244, LOC100362040, LOC100362981,
LOC100363867, LOC100364769, LOC100909434, LOC100909964, LOC100912416, LOC102547344, LOC103691310, LOC108350839, LOC108351703, LOC297756, LOC499544, LOC499796, LOC500035, LOC500702, LOC500846, LOC500877, LOC502176, LOC680907, LOC681325, LOC690435, LOC691918-2, Lonrf2, Loxl4, Lpar4, Lrfn1,
Lrfn2, Lrig3, Lrp11, Lrp2bp, Lrp4, Lrrc14b, Lrrc17, Lrrc19, Lrrc24, Lrrc25, Lrrc31, Lrrc32, Lrrc39, Lrrc43, Lrrc46, Lrrc49, Lrrc51, Lrrc52, Lrrc61, Lrrc71, Lrrc75b, Lrriq3, Lrriq4, Lrrn4cl, Lrrtm2,
Lsamp, Lst1, Ltbp2, Ltbp3, Ltc4s, Ltf, Ltk, Lurap1l, Ly6cl1, Ly6d, Ly6k, Lypd3, Lypd6, Lypd6b, Lypd8, Lyrm7, Lzts1, Lzts3, M0R3M3_RAT, M0R3R0_RAT, M0R4E3_RAT, M0R4I3_RAT, M0R5J4_RAT, M0R5K1_RAT, M0R5U0_RAT,
M0R5Y8_RAT, M0R5Z8_RAT, M0R665_RAT, M0R6E7_RAT, M0R6F6_RAT, M0R6S6_RAT, M0R6Y2_RAT, M0R7A4_RAT, M0R7P6_RAT, M0R8M4_RAT, M0R8S7_RAT, M0R921_RAT, M0RA85_RAT, M0RCM6_RAT, M0RCS9_RAT, M0RCX1_RAT, M0RCY4_RAT, M0RD43_RAT, M0RDE0_RAT, M0RDL2_RAT, Mab21l3, Macroh2a2, Mafa, Mageh1, Magi1,
Magix, Mal2, Mall, Mamdc2, Man1c1, Maob, Map3k1, Map3k10, Map3k13, Map3k6, Map3k7, Map3k7cl, Map3k9, Map7, Mapk10, Mapk13, Mapk4, Mapre3, Mark1, Marveld1, Masp1, Mat1a, Matcap2, Mb21d2, Mc2r,
Mcemp1, Mcf2l, Mcpt1, Mctp1, Mctp2, Mecom, Medag, Mef2b, Megf11, Mesp2, Mettl21c, Mettl24, Mettl8, Mex3d, Mfap2, Mfap3l, Mfap5, Mfsd2a, Mgam, Mgat3, Mgat4b, Mia, Mical2, Micall2, Mill1,
Mindy4, Miox, Misp, Mitf, Mixl1, Mkrn3, Mkx, Mlf1, Mmab, Mmp15, Mmp17, Mmp19, Mmp23, Mmp24, Mmp7, Mmrn1, Mob3b, Mocos, Mok, Morn1, Morn2, Morn3, Moxd1, Mpdz, Mptx1,
Mpzl3, Mrap, Mrc2, Mrgprx2, Mroh2a, Mroh8, Mrpl30, Ms4a3, Ms4a4a, Msantd5, Msh5, Msl3l2, Mslnl, Msr1, Mst1r, Mt4, Mtf1, Mthfd2l, Mtss2, Mvb12b, Mxra7, Mybpc3, Mycbpap, Myct1, Myh1,
Myh14, Myh7b, Myl3, Mylk3, Myo1d, Myo5c, Myo7a, Myoc, Myom2, Myorg, Myoz1, Myoz2, Mypop, Naalad2, Naaladl1, Nacc2, Naglt1, Nanog, Nanos1, Nanos3, Nap1l5, Napepld, Nat8f1, Nat8f3, Nat8f5,
Nat8l, Ncald, Ncmap, Ncr1, Ndnf, Ndufb11b, Necab1, Nectin2, Nectin3, Nectin4, Negr1, Nek11, Nek3, Nell2, Neto2, Nexmif, Nfatc2, Nfatc4, Nfe2, Nfic, Nfil3, Nherf4, Nhlrc1, Nhsl3, Niban3,
Nid2, Nin, Ninl, Nipa1, Nipal4, Nlgn2, Nlgn3, Nlrc4, Nmnat3, Nmrk2, Nnmt, Nod2, Nol12, Nol4l, Notch4, Nova1, Nox4, Npas2, Npb, Nphp3, Nphs1, Nppb, Npy1r, Nr2f2, Nr6a1,
Nrap, Nrg2, Nrgn, Nrn1, Nrtn, Nrxn1, Nsmf, Nsun4, Nsun7, Nt5m, Ntf4, Ntn1, Ntn4, Ntng1, Ntrk2, Nts, Nuak2, Nudt15, Nudt16l1, Nudt17, Nufip2-ps1, Nuggc, Nxnl2, Nxph3, Oas2,
Oasl, Oaz3, Obsl1, Odad4, Ogfod2, Olfm2, Olfm4, Olfm5, Olfml2a, Olig2, Olr1585, Oosp1, Opn3, Oprk1, Optc, Or10aa3, Or12d14b, Or2b11, Or4e1, Or6k6, Or6n1, Or6n2, Orm1, Osbpl10, Osbpl5,
Osbpl6, Oscp1, Osm, Osr1, Otop1, Otub2, Ovol1, Oxsm, Oxtr, P2rx7, P2ry1, P2ry2, P2ry6, P3h4, P4ha2, P4htm, Pacsin3, Pafah2, Pah, Pak6, Palm, Pamr1, Papln, Paqr4, Paqr6,
Pard3, Pard3b, Pard6a, Pard6b, Parp16, Patl2, Pax8, Pbld1, Pcdh12, Pcdh15, Pcdh18, Pcdh19, Pcdh9, Pcdhga1, Pcdhga3, Pcdhga4, Pcdhga5, Pcdhga6, Pcdhga7, Pcdhgb1, Pcdhgb7, Pcdhgb8, Pcdhgc3, Pced1b, Pcgf2,
Pcgf6l1, Pck2, Pcyt1b, Pde1c, Pde3a, Pde4c, Pde5a, Pde6b, Pde9a, Pdgfb, Pdgfc, Pdgfd, Pdgfrl, Pdha1l1, Pdxkl1, Pdzd2, Pdzd9, Pear1, Peg12, Peli2, Peli3, Per2, Perm1, Pex11g, Pfn2,
Pgap4, Pgap6, Pgcka1, Pgf, Pglyrp1, Pglyrp2, Phactr1, Pheta1, Phf13, Phf19, Phf21b, Phldb2, Pi15, Pianp, Pid1, Pidd1, Pierce1, Piezo2, Pif1, Pik3r6, Pilrb1l1, Pilrb1l2, Pimreg, Pinlyp, Pip5kl1,
Pir, Piwil1, Pkd2l2, Pkhd1l1, Pkmyt1, Pknox2, Pkp3, Pla2g4a, Pla2g4f, Pla2g7, Pla2r1, Plaat1, Plac9, Plaur, Plcd3, Plcd4, Plce1, Plch2, Plcxd2, Pld6, Plek2, Plekha4, Plekha7, Plekhg1, Plekhg6,
Plekhh1, Plekhh2, Plekhs1, Plet1, Plg, Plk3, Plpp7, Plppr3, Pls1, Plxdc1, Plxna2, Plxna4, Pmel, Pnliprp1, Pnma1, Podnl1, Pofut3, Poln, Polr2i, Pomgnt2, Pon3, Porcn, Pou2af2, Pou2af3, Pou2f3,
Pou3f2, Pou6f1, Ppargc1a, Ppcdc-2, Ppef1, Ppfia4, Ppil6, Ppp1r14a, Ppp1r14c, Ppp1r14d, Ppp1r1c, Ppp1r36, Prag1, Prdm1, Prdm11, Prdm6, Prg3, Prg4, Prickle1, Prickle2, Prkd1, Prm1, Prmt6, Proca1, Procr,
Prodh1, Proser2, Prox2, Prr22, Prr36, Prr5l, Prr7, Prr9, Prrg1, Prrg2, Prrt2, Prss1, Prss12, Prss23, Prss36, Prss39, Prss3bl1, Prss58, Prss59, Prtn3, Prxl2c, Psma8, Psors1c2, Psrc1, Pstpip2,
Ptgds, Ptger2, Ptges3l, Ptgis, Ptgr1, Pth, Ptpdc1, Ptpn14, Ptprv, Pum3l1, Purg, Pus7l, Pwwp2b, Pxt1, Q6TXE5_RAT, Q6TXE7_RAT, Qpct, Qrich2, Qtrt1, Rab15, Rab33a, Rab3a, Rab6b, Rabl2, Rac3,
Rad54l2, Raet1ll1, Ramp2, Rap1gap, Rap1gap2, Rapsn, Rarb, Rasal1, Rasef, Rasgrp4, Rasip1, Rasl10a, Rasl2-9, Rassf6, Rassf7, Rassf8, Rassf9, Raver2, Rbm12b, Rbm20, Rbm44, Rbpjl, Rbpms2, Rcan2, Rccd1,
rCG_33321, rCG_34378, rCG_38400, rCG_63658, rCG_63673, Rcor2l1, Rdh16, Rec8, Reck, Recql4, Reln, Rem1, Rerg, Retreg1, Rex2, Rflna, RGD1306474, RGD1560723, RGD1561143, Rgl1, Rgl3, Rgma, Rgmb, Rgs7, Rgs9,
Rgsl2h, Rhbdf1, Rhbdl1, Rhbg, Rhobtb1, Rhobtb3, Rhod, Rhov, Rhpn1, Rhpn2, Ribc1, Rilp, Rilpl1, Rimbp2, Rimbp3, Ripk4, Ripor3, Rlim, Rmdn2, Rmnd5b, Rn50_13_0839.5, Rn50_20_0464.2, Rn50_5_0825.2, Rn50_X_0635.2, Rn50_X_0635.3,
Rn50_X_0663.2, Rn50_X_0691.2, Rn50_X_0745.3, Rnase2, Rnf150, Rnf152, Rnf222, Rnf225, Rnf227, Rnf24, Rnf32, Rnf39, Robo1, Robo2, Ropn1l, Ror1, Rpe65, Rpl10l, Rpl15l2, Rpl19l1, Rpl19l4, Rpl36al-ps5, Rpl7-ps3, Rplp1l3, Rpp25,
Rps12l4, Rps19l3, Rps19l4, Rps26l1, Rps27l3, Rps6kl1, Rpusd2, Rrad, Rsph14, Rsph3, Rsph9, Rspo1, RT1-M4, RT1-M5, RT1-M6-2, Rtn4r, Rundc3a, Runx2, Rup2, Rusc2, Rwdd3, Rxfp1, Ryr1, Ryr2, Ryr3,
Sack1a, Sack1b, Sack1g, Sack1h, Samd10, Samd11, Samd12, Samd15, Samd3, Samd4a, Samd5, Sapcd1, Sat2, Sbsn, Scara3, Scara5, Scarf2, Scgb3a1, Schip1, Scin, Scml2, Scn4b, Scn7a, Scnn1b, Scrn1,
Scube3, Scx, Sdcbp2, Sec14l3, Sec31b, Sectm1a, Sectm1b, Selp, Sema3b, Sema3d, Sema3f, Sema3g, Sema4c, Sema4f, Sema4g, Sema5a, Sema6a, Sema6c, Sema6d, Serhl2, Serpina3c, Serpinb10, Serpinb2, Serpinb8, Serpinc1,
Serpine1, Serpine3, Serpini1, Setbp1, Setd1b, Sez6, Sfn, Sfnl1, Sfrp1, Sfrp5, Sftpa1, Sfxn5, Sgca, Sgcd, Sgce, Sgip1, Sgms2, Sgpp2, Sgtb, Sh2d1b, Sh2d4b, Sh2d5, Sh3bgr, Sh3bp4, Sh3gl3,
Sh3pxd2b, Sh3rf2, Sh3tc1, Sh3tc2, Sh3yl1, Shbg, She, Shisa2, Shisa4, Shroom2, Shroom4, Sidt1, Siglec1, Siglece, Siglecf, Siglecg, Siglech, Sipa1l2, Sipa1l3, Sirpb3, Sirt4, Six4, Skida1, Skint4, Slamf8,
Slc10a5, Slc10a6, Slc11a1, Slc15a2, Slc16a11, Slc16a12, Slc16a13, Slc16a2, Slc16a3, Slc16a5, Slc16a9, Slc17a5, Slc17a9, Slc18b1, Slc1a4, Slc22a15, Slc22a18, Slc22a5, Slc25a18, Slc25a21, Slc25a29, Slc25a45, Slc25a48, Slc26a10, Slc26a8,
Slc26a9, Slc2a10, Slc2a12, Slc2a6, Slc2a8, Slc30a10, Slc34a2, Slc35d1, Slc35f2, Slc35g1, Slc35g3, Slc37a2, Slc38a3, Slc38a7, Slc38a8, Slc39a11, Slc39a5, Slc3a1, Slc41a2, Slc43a1, Slc44a4, Slc45a3, Slc46a1, Slc49a3, Slc4a11,
Slc4a3, Slc4a5, Slc4a8, Slc5a5, Slc60a1, Slc68a1, Slc6a12, Slc6a15, Slc6a16, Slc6a20a, Slc6a4, Slc7a12, Slc7a2, Slc7a8, Slc9a5, Slit3, Slx4ip, Smad6, Smad9, Smarcd3, Smco1, Smim22, Smo, Smoc1, Smokxl2,
Smpd3, Smpd5, Smpdl3b, Smpx, Smtn, Smyd1, Snai2, Snap91, Sned1, Snhg11, Snta1, Snx22, Snx24, Sorbs3, Sorcs2, Sost, Sox12, Sox15, Sox17, Sox18, Sox7, Sp2, Spa17, Spaca5, Spaca6,
Spacdr, Spag1, Spag8, Spata21, Spata24, Spata25, Spata2L, Spata33, Spata46, Spata6l, Spats1, Specc1, Spef1, Spesp1, Spink4, Spire1, Spmap2l, Spmip2, Spmip3, Spmip4, Spmip8, Spock1, Spon2, Spry2, Spsb4,
Sptb, Srcin1, Srgap3, Srl, Ssc4d, Ssmem1, Sspn, Ssx1, St14, Stab1, Stac2, Stap2, Stard13, Stard8, Stard9, Stbd1, Stc1, Steap3, Stfa3, Stk32a, Stk36, Stkld1, Stmn3, Ston1, Stox1,
Stox2, Stra6l, Stra8, Stx1b, Stxbp6, Styk1, Styxl1, Sult1d1, Sult5a1, Surf4, Susd2, Susd5, Sv2a, Svep1, Svip, Syde1, Syde2, Syn1, Synj2, Synm, Synpo, Synpo2, Synpr, Syt13, Syt8,
Syt9, Sytl4, Taf9, Tafa3, Tafa5, Tanc1, Tas1r3, Tas2r140, Tbc1d12, Tbc1d2, Tbc1d32, Tbkbp1, Tbx10, Tbx19, Tbx21, Tbx6, Tc2n, Tcaf1, Tcaf2, Tcea3, Tceal1, Tcf15, Tcf23, Tcf7l2, Tcim,
Tdo2, Tdrp, Tead2, Tenm2, Tenm4, Terb2, Tex12, Tex22, Tex52, Tfpi2, Tgfb1i1, Tgfb2, Tgfbr3l, Thbs2, Them4, Them7, Thrb, Thsd1, Tiam2, Ticam2, Tigd3, Tigd5, Timp4, Tinagl1, Tjp3,
Tlcd3b, Tlcd4, Tle1, Tlk1, Tll1, Tln2, Tlr1, Tlr11, Tlr5, Tlr6, Tlr9, Tm4sf19, Tm6sf2, Tm7sf2, Tmc5, Tmc7, Tmcc2, Tmem102, Tmem106a, Tmem107, Tmem139, Tmem144, Tmem151b, Tmem163, Tmem17,
Tmem178a, Tmem182, Tmem191c, Tmem198b, Tmem200c, Tmem201, Tmem207, Tmem215, Tmem231, Tmem235, Tmem237, Tmem239, Tmem240, Tmem25, Tmem252, Tmem253, Tmem255a, Tmem26, Tmem269, Tmem30c, Tmem37, Tmem38a, Tmem41a, Tmem44, Tmem52,
Tmem67, Tmem88, Tmem8b, Tmem91, Tmem98, Tmigd1, Tmod1, Tmod4, Tmprss2, Tmprss3, Tmtc1, Tmtc2, Tnfaip6, Tnfaip8l3, Tnfrsf11a, Tnfrsf17, Tnfsf13b, Tnfsf14, Tnfsf15, Tnfsf4, Tnfsf9, Tnn, Tnni1, Tnnt1, Tnp1,
Tnp2, Tnrc18, Tomt, Tonsl, Tox2, Tp53tg5, Tp63, Tpbg, Tph1, Tpk1, Tppp, Tprn, Tpsb2, Trabd2b, Tram2, Treml4, Trhde, Trim16, Trim2, Trim31, Trim45, Trim6, Trim68, Trim69, Trim7,
Trim9, Triqk, Tro, Trpc2, Trpm3, Trpm4, Trpm6, Trpv3, Tshb, Tshz2, Tsku, Tspan1, Tspan10, Tspan15, Tspan17, Tspyl4, Tspyl5, Tssk3, Tssk4, Tssk5, Tssk6, Ttc12, Ttc16, Ttc21a, Ttc21b,
Ttc22, Ttc23, Ttc24, Ttc39a, Ttc8, Ttll3, Ttll7, Ttpa, Ttyh1, Ttyh2, Tuba3a, Tubb2a, Tuft1, Tulp2, Tvp23a, Ubap1l, Ube2d2b, Ube3d, Ubxn11, Ugt2b34l1, Ulk4, Umod, Unc13a, Unc13b, Unc5b,
Upk1b, Upk3b, Upp1, Urah, Ushbp1, Usp13, Usp2, Usp29, Usp35, Usp44, Usp50, Uvssa, Vangl1, Vash1, Vasn, Vcf2, Vgll3, Vma21, Vnn1, Vom2r31, Vom2r44, Vom2r9, Vps25, Vps37d, Vsig10,
Vsig10l, Vsnl1, Vstm4, Vwa5al1, Vwa5b2, Vxn, Wdcp, Wdr27, Wdr31, Wdr38, Wdr97, Wfdc21, Wfs1, Wif1, Wipi1, Wnk4, Wnt11, Wnt2b, Wnt4, Wnt5a, Wtip, Wwc1, Xk, Xkr4, Xkr6,
Xkr8, Xpnpep2, Xrra1, Ydjc, Zbtb12, Zbtb16, Zbtb32, Zbtb33, Zbtb42, Zbtb47, Zbtb7c, Zbtb8a, Zc3hav1l, Zcchc14, Zdhhc2, Zdhhc22, Zdhhc8, Zfhx2, Zfhx3, Zfhx4, Zfp112, Zfp13, Zfp174, Zfp2, Zfp239,
Zfp280b, Zfp300, Zfp316, Zfp347, Zfp358, Zfp365, Zfp37, Zfp385a, Zfp385b, Zfp418, Zfp420, Zfp428, Zfp449, Zfp462, Zfp467, Zfp503, Zfp516, Zfp521, Zfp523, Zfp532, Zfp579, Zfp583, Zfp605l1, Zfp618, Zfp628,
Zfp641, Zfp667, Zfp69, Zfp691, Zfp696, Zfp7, Zfp703, Zfp764l1, Zfp780b, Zfp786, Zfp862, Zfp867, Zfp879, Zfp9, Zfp9-2, Zfp90, Zfp93, Zfpm1, Zfyve28, Zkscan7, Zmat4, Zmiz2, Zmynd15, Znf442-2, Znf768,
Znrd1as, Zscan25, Zswim9

Genes annotated directly: confidence 2, Array; BodyMap (465):
Gabarapl2, Dnajc5, Bloc1s2, Anxa2, Ipo7, Nup88, Sec11a, Krt5, Tpp2, Mrpl23, Chmp2a, Phb2, Psme2, Snap23, Map4k1, Rfx5, Lgals3, Eif3d, Ndufc1, Park7, Pttg1, Ddt, Cxcr4, Nsfl1c, G3bp2,
Nap1l1, Akr1b1, Ppm1a, S100a9, Prdx6, Snd1, Rab10, Nxf1, Fkbp1a, Pkm, Pja2, Ptbp1, Eif2s1, Ppil3, Pmpca, Mat2a, Hsd17b12, Calu, Txnrd1, Dut, Prpsap1, Cnn3, Bex3, Nras, Ubxn1,
Tecr, Cox8b, Vamp3, Me1, Psmb6, Irf1, Gnb1, Cfp, Fdps, Ptbp3, Gstm1, Matr3, Pebp1, Cd9, Serpinb9, Ywhab, Sh3kbp1, Ezr, Dhx9, Amd1, Ifitm3, Tmed10, Mcm7, Uqcc2, Dbi,
Dock8, Pdia3, Mcm5, Id3, Mthfd1, H2ax, Zfand6, Cdc37, Cmtm6, Ssbp1, Ubqln1, Rheb, Psma1, Edf1, Pmpcb, Psmc4, Hikeshi, F1LME6_RAT, Timm29, Dgkz, Msh2, Dync1li2, Psmd13, Psma3, Eif4e2,
Dnaja1, Mmadhc, Txn2, Slbp, Dlst, Cyc1, Tpm3, Smc1a, Asf1b, Cdk5rap3, Ces1d, Erp29, Cand1, Nup62, Sdcbp, Csrp2, Clta, Cdk4, Mrps31, Cbfb, Pstpip1, Slc16a1, Cnot2, Aif1, Arrb2,
Glod4, Cdk1, Psmd11, Psmc2, Blmh, Slc11a2, Fam111a, Pcmtd2, Arf5, Gyg1, Dad1, Slc3a2, Decr1, Trappc1, Atp6v1d, Tbk1, Atp1a1, Rab11b, Eif4ebp1, Dnaja2, Arl6ip6, Csnk2b, Ndufb2, Ddx50, Tvp23b,
Cd82, Lamp2, Lta4h, Tmed2, Eed, Irf3, Eftud2, Ilkap, Ctbp1, Etfa, Hsd17b4, Atp5if1, Cr1l, Eif5, Rab28, Pla2g2a, Myl12b, Zranb2, Prr13, Il33, Hdlbp, Dynlrb1, Mgat2, Psmc1, Ing4,
Sec62, Ndufb3, Apex1, Ddx21, Igbp1, Fkbp4, Rab11a, Ufsp2, Gucy1a1, Fcgrt, Psmd4, Arf6, Aftph, Arl1, Pnn, Ndufb6, Arpp21, Lrrc59, Tomm6, Grpel1, Tor1aip1, Ddx46, Snrpb, C1qbp, Psmd1,
Rpn1, Cript, Atp13a1, Scp2, Lig4, Xrn2, Ssb, Mprip, Cnp, Eif4h, Cyb5a, Snrnp70, Ucp1, Dnpep, Cltc, Hdac2, Atp6v0c, Nap1l4, Fmo1, Idh2, Ppm1b, Bub1b, Casp1, Lpl, Atp5mc1,
Tbce, Ppp2cb, Ptpn2, Atp2a3, Impa1, Nucleolin, Tmpo, Krt18, Acat1, Cdc5l, Eif3b, Clns1a, Dnm2, Cept1, Prkcb, Ssr3, Spint2, Elob, Sirt7, Ppp1r16b, Ybx3, Washc3, Hax1, Mfge8, Becn1,
Got2, Prdx3, Ddx39a, Mapk14, Tsc22d1, Pdhb, Raf1, C17h5orf24, Tprg1l, Cdc123, Ech1, Ap2s1, Capza1, Dtd1, Camk2d, Prmt1, Dcn, Pfkp, Cnpy2, Lypla1, Polr2f, Fbxo38, Chordc1, Psmb9, Naa15,
Ndufv2, Phax, Serp1, Dcaf6, Itgb1, Rab14, Bud31, Snx4, Copz1, Ap2m1, Kxd1, Tex261, Bnip3l, Pdlim1, Ctsc, Ppt1, Aprt, Akt1, Ptpn1, Eif2ak3, Macroh2a1, Gadd45a, Pdcd10, Aagab, Insig1,
Col3a1, Cfd, Pdha1, Comt, Odc1, Nfyb, Cdk13, Naa20, Tars1, Mgat1, Fbxo22, Adipor2, Rac1, Grb2, Dynlt1, Fyn, Tmsb15b2, Vmp1, Twf1, Gde1, Sgk1, Aplp2, Ccnl1, Rev1, Chmp1a,
Mcm6, Fis1, Use1, Smad2, Man2b1, Pgrmc1, Arf4, Casp2, Sin3b, Nedd8, Ncoa4, C1s, Cyba, Fnta, Pdia6, Suclg1, Kars1, Ptov1, Ppp2r2a, Morf4l2, Ctse, Map1lc3a, Ralbp1, Atp1b3, Ndufb5,
Lrwd1, Stx5, Vps29, Arpc5l, Dync1i2, Napa, Tagln, Phgdh, Ube2g1, Brcc3, Pafah1b1, Fbxw5, Ripk3, Mgp, Ndufa5, Hspa4, Sord, Sdha, Marcks, Psmc3, Tspo, Slc25a11, Map2k2, Prkacb, Anxa6,
C1r, Atp6v1a, Mrpl13, Plrg1, Mrpl3, Rabggtb, Mgst1, Ptpn6, Ythdc1, Ndufb10, Hmga1, Azin1, Ppdpf, C1qb, Timp2, Gtf2b, Taldo1, Gnl3, Cd47, Bsg, Gfm1, Polr2g, Krt14, Prpsap2, Nfkbia,
Rbck1, Polb, Atp6v1f, Pcmtd1, Dars1, Dhx36, Gtf3c1, Akap8, Acsl5, Hspa9, Ctdsp1, Rchy1, Rabac1, Rnf130, Ctbs, Rtcb, Gpalpp1, Arhgap30, Grn, Cd53, Prim1, Gnb2, Znrf1, Stk38, Bin1,
Kiaa0040, RT1-S3, Ucp2, Ciao1, Atp1b1, Ndufs7, Nup58, Ctsd, Xtbd1, Mmp12, Add1, Krt8, Eci1, Celf1, Sri, Cpsf7, S100a8, Hadha, Maea, Cd2, Micos13, Dnajb1, Ndufa8, Pnrc1, Ctss,
Ddx39b, Ndufs8, Papola, Nme1, Ppp6c, Nmt1, Psmb8, P4hb, S100a4, Hsp90b1, C19h19orf53, Taf10, RT1-N3, Elovl5, Nudt4

Genes annotated directly: confidence 1, Array | confidence 2, BodyMap (421):
Abcd3, Acadl, Acadm, Acads, Acadvl, Acox1, Acp5, Acsl1, Add3, Adprh, Agt, Ahcy, Aifm1, Alb, Aldh2, Aldh3a2, Anapc15, Anapc16, Anapc4, Ankib1, Anp32a, Anxa4, Anxa5, Ap1b1, Ap1s3,
Ap2a2, Ap3m1, Aph1a, Apol3l1, App, Aqp1, Aqr, Araf, Arfgap1, Arfgap2, Arfrp1, Arhgap1, Arhgap25, Arih2, Arpc4, Ate1, Atg16l1, Atp1a2, Atp2a2, Atp2c1, Atp6v1c1, Atxn3, Auh, B4galnt1, Bag6,
Bak1, Bbip1, Bckdha, Bckdhb, Bcl2l1, Bet1, Bet1l, Bid, Blvra, Bmal1, Brap, Bst1, C18h18orf54, C1qc, Cacnb2, Cap1, Capg, Casp3, Cast, Cat, Cbx5, Ccdc88c, Ccng1, Cd37, Cd63,
Cdc20, Cdipt, Cdk16, Cdk7, Cdo1, Celf2, Cenatac, Cep95, Chd2, Ckb, Clcn3, Clk3, Clu, Cmc2, Cnppd1, Cops7a, Cops8, Coq3, Cp, Cpsf2, Cpt1b, Crip2, Crot, Csnk1d, Csnk2a1,
Ctsh, Cyfip2, Cyth2, Dbnl, Dctn1, Ddost, Dhrs7b, Dlat, Dlg1, Dlgap5, Dnaja3, Dnase1l3, Dnm1l, Dnmt1, Dpp3, Dpp4, Dus1l, Dync1h1, Dyrk1a, Ehmt2, Eid1, Eif2ak2, Eif2b2, Eif2b4, Eif2b5,
Eif2d, Emc8, Enpp2, Ensa, Epb41, Etfdh, Exoc3, Fam162a, Fam216a, Fam32a, Farsa, Fas, Fhip2a, Fkbp3, Flot2, Foxk2, Fryl, Fuca1, G0s2, Gak, Gale, Gas6, Gbp2, Ginm1, Glg1,
Gng10, Gnpat, Gps1, Gria3, Grina, Grk2, Grk6, Gse1, Gsk3b, Gtf2f2, Gucy1b2, Guk1, Hbp1, Helz, Hibadh, Hivep2, Hmgcs1, Hmox2, Hnrnpd, Hpgds, Hsd11b1, Hyou1, Icam1, Idh1, Idi1,
Il4r, Inpp4a, Irf7, Irf8, Itgb7, Itpr1, Ivd, Junb, Kcnab2, Kctd20, Kdm3a, Khdrbs1, Klhdc3, Kyat1, Lcp2, Lgals1, Lgals3bp, Lims1, LOC102546572, Lztr1, M0R6H0_RAT, Man1a1, Map2k1, Mapk1, Mapk6,
Mapk9, Mapre1, Mark3, Mdm2, Med1, Mfng, Mims1, Mllt10, Mrpl11, Mrpl24, Mrpl58, Mrps11, Mrto4, Mtdh, Mvp, Mx1, Mx2, Mxi1, Mybbp1a, Mycbp2, Mydgf, Myl9, Naa16, Ncaph2, Ndrg2,
Nek7, Nf1, Nfe2l2, Nfkb1, Nfyc, Nktr, Nnt, Nolc1, Nop58, Nr1h2, Nr3c1-2, Nrdc, Nucb1, Nup107, Nup153, Nup155, Nup210, Nup50, Nup98, Nxt1, Oat, Ormdl2, Ormdl3, Papss1, Parp1,
Pc, Pcm1, Pcmt1, Pdcd2, Pdia4, Pdpk1, Pggt1b, Phb1, Phf20, Phrf1, Pi4kb, Pigf, Pik3cd, Pin1, Pip4k2c, Pisd, Pitpna, Pitpnb, Pkn1, Plaa, Plaat3, Plekha1, Plin2, Postn, Ppid,
Ppip5k2, Ppp1r12a, Ppp2r1a, Prim2, Prkaca, Prkcd, Prkch, Prnp, Prps2, Psmc5, Psmd2, Pten, Ptk2b, Ptpn7, Ptpra, Ptprf, Pttg1ip, Pygl, Rab3ip, Rab4b, Rab5b, Rab6a, Rab8a, Rabep1, Rad23a,
Rala, Ralgapa1, Rasa2, Rassf2, Rassf5, Rb1, Rbl2, Rbm10, Rbmx, Rbp4, Rfc1, Rgs14, Rgs19, Ric8a, Rictor, Rilpl2, Rnaseh2a, Rnh1, Rnmt, Rpa2, Rpap2, Rpn2, Rps6kb1, RT1-M3-1, Runx1,
Ruvbl1, Ryk, Safb, Scaf8, Scamp2, Scfd1, Sdhaf2, Serinc3, Sh2b3, Sik2, Skic8, Slc12a7, Slc25a17, Slc35b1, Slfn2, Slfn5, Smarcd2, Smc3, Sort1, Sparcl1, Spast, Sptan1, Sqstm1, Srgn, Srpk2

Term: thymus
A glandular structure of largely lymphoid tissue that functions especially in the development of the body's immune system, is present in the young of most vertebrates typically in the upper anterior chest or at the base of the neck, and tends to atrophy in the adult.
Identifier: BTO:0001374
Parent terms: is a lymphoid tissue; is a endocrine gland; part of thorax; part of immune system
